# mitochondrial DNA depletion syndrome 3

Organism: Mus musculus
Source: Alliance of Genome Resources disease annotations
Evidence codes: IEA electronic annotation; TAS traceable author statement

A mitochondrial DNA depletion syndrome that is characterized by onset in infancy of progressive liver failure and neurologic abnormalities, hypoglycemia, and increased lactate in body fluids, and has material basis in autosomal recessive inheritance of homozygous or compound heterozygous mutation in the deoxyguanosine kinase gene on chromosome 2p13.

Associated genes (5):
- Mpv17l2 (MPV17 mitochondrial membrane protein-like 2): implicated via orthology, IEA based on SYM1 (Sce)
- Dguok (deoxyguanosine kinase): implicated via orthology, IEA based on DGUOK (Hsa), Dguok (Rno)
- Mpv17l (Mpv17 transgene, kidney disease mutant-like): implicated via orthology, IEA based on SYM1 (Sce)
- Pxmp2 (peroxisomal membrane protein 2): implicated via orthology, IEA based on SYM1 (Sce)
- Mpv17 (MpV17 mitochondrial inner membrane protein): implicated via orthology, IEA based on SYM1 (Sce) | implicated, TAS (Mpv17) PMID:18818194

Identifier: DOID:0080121
Synonyms: mitochondrial DNA depletion syndrome 3 (hepatocerebral type); mitochondrial DNA depletion syndrome 3, hepatocerebral; MTDPS3
Parent terms: is a autosomal recessive disease; is a mitochondrial DNA depletion syndrome; is a hepatic encephalopathy
